Myelodysplastic-Myeloproliferative Diseases
Homo sapiens, DisGeNET, all sources

UMLS: C1301355
Class: Neoplastic Process

Score 0.3 or more (1):
EZH2

Score 0.1 to 0.3 (1):
DIDO1

Score below 0.1, mostly text-mined (36):
SF3B1, ABL1, BCR, JAK2, TET2, RUNX1, CBL, NR4A1, PAFAH1B1, YWHAE, NR4A3, ASXL1, BRCA1, CEBPA, CCR7, CSF3R, MECOM, FLT3, GP1BA, MPL, NCAM1, NNAT, NPM1, NTRK1, PDGFRB,
PTPN11, RAP1GAP, RARS1, RBMY1A1, SIPA1, SETBP1, ETNK1, BRCC3, USB1, RBMY2DP, RBMY1D
